GO term: L-cystine transport
Species: Drosophila melanogaster
Database: Gene Ontology annotations
Description: The directed movement of L-cystine (also known as dicysteine) into, out of or within a cell, or between cells, by means of some agent such as a transporter or pore.
Identifier: GO:0015811
Parent terms: is a sulfur amino acid transport; is a neutral amino acid transport; is a L-amino acid transport; is a modified amino acid transport
Child terms with annotated genes: L-cystine transmembrane transport from lysosomal lumen to cytosol (1)
Aspect: biological process
Evidence codes: ISS sequence or structural similarity

Genes annotated directly (1):
- Ctns (Cystinosin): involved in, ISS
